Organism: Homo sapiens
Source: ChEA3 tissue library, prostate
Content: genes co-expressed with the factor in samples of this tissue

Co-expressed genes (300):
C3orf86P, GHRL, ACMSD, GPAA1P2, AC090958.5, RP13-512J5.1, LEFTY2, NT5C1B, GRIP2, RPL23AP32, SSUH2, AC108938.5, ANKRD18DP, AC131097.4, RPL23AP34, RP11-301M17.1, ADH1C, RP11-434D12.1, NPR1, SEC16B, GPR55, AC144568.4, ZKSCAN7, ACYP2, STAT4,
RP11-495P10.10, CR1, CD48, RPL23AP53, RPS21P4, RPL23AP1, OSTN, RP11-1223D19.1, ADH1A, CALHM6, CCDC192, RP11-497H16.7, TRIM17, AC213203.1, HLA-DRB6, LILRA6, TRIM26BP, CCRL2, RP11-141C7.2, CACNA2D3, UPP2, LBX2, HMGN2P20, RP11-690I21.3, TRGV8,
ADH1B, PLB1, ZMYND10, PLCL2, KIF28P, AC092835.2, GPR146, LINC00431, HCG22, RPL23AP18, CDH9, CADM3, TRIL, ENPP7P4, OR2A4, AC068279.3, ZNF512, CD96, API5P2, C3orf80, FMO2, RP11-848G14.2, RP11-6L6.2, CHSY3, RMDN2,
LMO7DN, HOXD3, DASS-23B5.1, GCSHP3, CIDEC, AC007283.4, NUP210P3, RP11-763B22.3, PA2G4P4, OXER1, XXBAC-BPG181B23.6, AC007272.3, TRBV27, CDX1, SAPCD1, IFITM4P, MRLN, ADIPOQ, CLEC4F, CCR5, NLRC4, RFX8, CH17-13I23.3, LCT, RP11-894J14.5,
GPAA1P1, CXCR2P1, M1AP, RP4-777O23.3, FTOP1, TRGV2, SH3BP5, BP-2171C21.2, DRC1, LIMS3, ULK4, CTC-250P20.2, CNTN4, PRSS51, LYG1, IFT70B, RP11-119D9.4, HCG27, GNRHR, IL21R, FER1L5, ASPRV1, MICE, CH17-478G19.2, DEFB109A,
HSD17B13, RAB44, ICOS, CHL1, CCR3, PJVK, RNF186, ZNF860, TPRG1, FCRLA, ZBTB45P1, AC007389.1, INHCAP, MRPL42P4, ZAP70, MS4A15, RP11-694I15.7, XXBAC-BPG32J3.20, SLC38A3, ST3GAL1P1, ESPNL, ADGRE1, RP11-113C12.4, MTTP, FCGR2B,
PFN1P6, RP11-260N14.1, SUGT1P2, AC005779.2, SDHAP1, RP11-478C6.2, TSSK1B, POMC, GS1-259H13.13, RP11-52B19.10, PTPRVP, RPSAP18, AC005255.3, TPTE2P1, AC018804.6, SLAMF1, KIF9, AC005176.2, RBKS, PNOC, CFAP65, RP11-206L10.8, STPG4, RP11-166N6.3, FTCDNL1,
NUPR2, CYP4F29P, PLGLB2, GPR79P, GIMD1, RP11-453E17.3, OR2A42, CCR2, CD247, ARHGAP25, RP11-134G8.6, PLGLB1, PGBD4P3, OR2A1, ABCB1, IL18RAP, CX3CR1, TMEM247, HOXA6, SLC23A3, NRADDP, TACR1, SPDYE18, WEE2, PLEK,
PDE4DIPP4, GLYCTK, CCDC181, TPTE2P6, FAM78B, DEFB109D, LDC1P, RP3-454G6.2, NUDT7, HRH2, CD180, CEP164P1, IGFBP7, TLR2, CRHBP, RP11-553K23.2, CFAP99, SNRPCP3, DNAJC27, FASLG, UCN, ADAD2, RP11-403I13.4, PFN1P3, RP11-212P7.1,
HCG9P5, RP11-236F9.2, KIAA0040, TSTD3P, THBS3, RNF2P1, RNF175, RP11-464D20.2, GJA5, GJC2, RNY4P13, ANKRD53, LINC00674, SNRK, FAP, CYP4F25P, CTLA4, SAA2-SAA4, OR2W3, VIT, NDUFAF4P3, MGAM2, RP11-481L19.3, H1-12P, CCR1,
RP11-466F5.6, ADGRF3, MAP10, IGKJ2, GPR65, PPP1R2, AC093063.2, SIGLEC6, AC055876.1, ITLN2, ABCG5, RP11-303G3.6, ARSLP1, RP11-433C9.3, DPT, GS1-124K5.8, ALPI, EPHB1, ENPP7P1, GLUD1P6, RP11-192I24.1, REG3A, RP11-15B24.3, SLC6A1, WFIKKN2,
PPP1R2P1, PARP4P3, AC025263.3, CSH1, SLC22A4, RP11-382B18.5, ACVR2A, DEFB109B, CCL27, DEFB131A, LINC03124, HMGB3P20, RP11-605P22.1, HMGB1P3, CD99P1, PDZK1P1, RPL23AP51, GUSBP4, SIGLEC22P, RP11-506K19.1, RP13-228J13.10, AC004381.8, RP1-172N19.1, RP5-937E21.8, RP11-536C10.20

Transcription factor: SP140 (SP140 nuclear body protein)
